Transcription factor: LMX1B (LIM homeobox transcription factor 1 beta)
Species: Homo sapiens
Database: ChEA3 tissue library, prostate
Content: genes co-expressed with the factor in samples of this tissue

Co-expressed genes (300):
KDM6A, APLP1, ZNF467, ZIC2, PRKD1, GRB10, C16orf96, CSAG3, ODAD3, CYP2C18, PLEKHB1, HOXC13, CBX8, BARD1, CYP2C19, NETO1, MKRN9P, USP54, MME, IRX2-DT, GSC, ABCD1, MAGEE1, HTR2C, SEPTIN3,
DIRAS1, MPP2, MYRIP, MACIR, NRG3, GTF2H2, AIDA, FBXL17, LPCAT3, RAB3A, LRFN1, GTF2H2B, PMS2, HOGA1, DGKQ, CBX4, NCAM2, LYPD8, ITPRID2, MAGEF1, CSPG5, THAP8, TMEM59L, NIPSNAP3A, TTC3P1,
MYH10, EEFSEC, RGS9BP, CCDC87, GABRB3, GYG2, ADGRL1, NALF2, YWHAE, NLGN4X, EDA, GTF2H2C, KIF3B, STXBP5L, NKIRAS2, VCX, POU4F1, STK32C, CYP2C9, RAB6B, MTND4P20, SERF1B, CSAG4, SDSL, ECH1,
CSAG1, MAGEA6, JAKMIP1, PDX1, EFNA3, EEF1A2, HOXC6, FAM174A, MAPK8IP1, SOWAHB, PIERCE1, PNMA6A, POLRMTP1, CCDC121, TLE6, FOLH1, TADA2B, BX255923.2, PPP3CA, MAGEA2, TMEM63C, MANEA, CYREN, C11orf71, FECH,
DUX4L37, ZBTB43, TP53TG3B, GTF2E1, MYADML2, CPNE3, PAX1, RBBP8NL, LDHD, PCCB, TIGD2, GRK1, HPR, PAK4, RBM15B, RNF187, TP53TG3, WDR88, C9orf43, GTF2A1, FNDC10, ALOX15, AC003006.7, MRPS27, ASNSP1,
GPRASP2, FAM218A, RCN2, SLC43A2, PLCH1, ABCF3, ASPHD1, BP-2171C21.6, PRKACB, PLCB4, ST3GAL1, MAGEA3, CCNI, EN2, RP11-738O11.13, GSE1, LDOC1, AK8, MAOA, UBQLN2, FGFRL1, MLLT1, RP11-341B24.3, ZNF658B, PTCD2,
SPATA20, RP11-1109M24.15, MAGEA2B, TRAM1L1, MAST3, SAMD15, MED29, JSRP1, ZNF287, LGI2, NEIL2, CHPT1, PCYOX1L, PIK3R2, TP53TG3C, PNPO, SLC44A1, ADCY1, MBLAC2, NIPSNAP1, APEH, PPFIA2, PRMT9, MRFAP1, BEX3,
FAM120AOS, FRG1BP, MICU1, KIF5B, NDUFB4, RP11-364B14.3, CYFIP2, DHRS13, CBX6, CPT1A, ST7, PHYH, CBS, CYB5D2, BDP1, PLPPR2, IGHV3-36, RIBC1, FAM163B, AGA, THNSL2, GPR63, YIF1B, MICU3, RNF224,
MMP16, LIMCH1, GAMT, NOA1, MAGEA12, SDAD1P1, EID1, GATD3, EVI5L, MIMS2, RP11-555K2.2, DDX6, F8A3, PARD6A, RPL29, RTN4RL2, MB, SEZ6L2, RP11-266L9.4, IVD, TP53TG3F, ENTREP2, RMND5A, CFAP184, GUSBP9,
C19orf81, BP-2171C21.4, THNSL1, ACAT1, CAMKK1, NUDT19, ATPAF1, PACSIN1, SESN3, LHX2, GPAM, TBX1, PDZD4, SERPINI1, PIK3CB, IFT70A, ZNF497, YAP1P1, CCDC106, RPL15, MLST8, BROX, RXRA, DYRK1B, NUDT16L2P,
TTYH2, HCN2, SCAMP4, AC007325.4, RP11-498E11.2, RP5-1028K7.3, CFAP263, SMN2, CELF1, GDF1, UFSP1, PRR7, KIF1A, TKFC, RPL7A, OGDH, OR7E39P, EXOC3L1, ANKRD24, CHLSN, RP11-548K12.3, MACROH2A1, DBT, ZNF232, FITM2,
PRRG1, ACAD9, KDM1B, DEAF1, SMKR1, UFL1, SOX8, DUX4L35, LARS2, RP11-71B7.1, SNX18P23, ZNHIT2, CDK8, SLC25A11, RNF208, AL356585.1, AL356585.2, ELL3, WNT10B, ABCA2, VTA1, RP11-1415C14.3, ATP6V0E2, SHBG, ZNF391
